Organism: Homo sapiens
Source: miEAA, GO Annotations indirect mature

microRNAs (11):
- hsa-let-7a-5p
- hsa-let-7e-5p
- hsa-miR-122-5p
- hsa-miR-139-5p
- hsa-miR-148a-3p
- hsa-miR-148b-3p
- hsa-miR-149-3p
- hsa-miR-152-3p
- hsa-miR-200b-3p
- hsa-miR-22-3p
- hsa-miR-34a-5p

microRNA set: cerebellum formation (GO:0021588)
